# Protanopia

Organism: Homo sapiens
Source: Human Phenotype Ontology gene annotations

Blue and green cones only; no functional red cones.

Genes with this phenotype in their diseases (1):
- CACNA1F (calcium voltage-gated channel subunit alpha1 F): Aland island eye disease (OMIM:300600, 6/6)

Identifier: HP:0011522
Synonyms: Red-blind
Parent terms: is a Red-green dyschromatopsia; is a Dichromacy
